Gene list: Astigmatism
Species: Homo sapiens
Database: Enrichr library Jensen DISEASES
Set type: genes associated with a disease
Resource: http://diseases.jensenlab.org/

Genes (25):
- CACNA1F (calcium voltage-gated channel subunit alpha1 F)
- CER1 (cerberus 1, DAN family BMP antagonist)
- CRYAA (crystallin alpha A)
- CTSC (cathepsin C)
- CYLC1 (cylicin 1)
- DAND5 (DAN domain BMP antagonist family member 5)
- DDT (D-dopachrome tautomerase)
- DHX9 (DExH-box helicase 9)
- DSE (dermatan sulfate epimerase)
- FAN1 (FANCD2 and FANCI associated nuclease 1)
- FLNA (filamin A)
- GREM1 (gremlin 1, DAN family BMP antagonist)
- GREM2 (gremlin 2, DAN family BMP antagonist)
- IFITM2 (interferon induced transmembrane protein 2)
- KCND2 (potassium voltage-gated channel subfamily D member 2)
- LCK (LCK proto-oncogene, Src family tyrosine kinase)
- MATK (megakaryocyte-associated tyrosine kinase)
- NBL1 (NBL1, DAN family BMP antagonist)
- RFX6 (regulatory factor X6)
- SBK1 (SH3 domain binding kinase 1)
- SNORD82 (small nucleolar RNA, C/D box 82)
- SOSTDC1 (sclerostin domain containing 1)
- TRARG1 (trafficking regulator of GLUT4 (SLC2A4) 1 (gene/pseudogene))
- TWIST1 (twist family bHLH transcription factor 1)
- VSIR (V-set immunoregulatory receptor)
